bullous congenital ichthyosiform erythroderma
Homo sapiens, Alliance of Genome Resources disease annotations

An ichthyosis characterized by congenital erythema and widespread skin blistering, blisters develop into gray hyperkeratoses with a lichenified appearance, and that has material basis in heterozygous mutation in the KRT2 gene on chromosome 12q13.

Identifier: DOID:0060877
Synonyms: bullous type ichthyosis; bullous type ichthyosis of Siemens; bullous type of ichthyosis; IBS; ichthyosis bullosa of Siemens; Siemens ichthyosis bullosa
Parent terms: is a autosomal dominant disease; is a ichthyosis; is a Genetic Skin Diseases
Evidence codes: IAGP association of genotype and phenotype; IEA electronic annotation

Associated genes (1):
- KRT2 (keratin 2): implicated, IAGP | implicated via orthology, IEA based on Krt2 (Mmu)
